Gene set: Colchicine Resistance
Species: Homo sapiens
Database: Harmonizome dataset DisGeNET Gene-Phenotype Associations
Link: https://www.disgenet.org/browser/0/1/0/C1861502
Set type: phenotype
Association: gene-phenotype associations curated from genetic association studies
Measurement: genetic association by data aggregation from genome-wide association and other genetic association studies

Genes (13):
- MARCKSL1 (MARCKS like 1)
- AFP (alpha fetoprotein)
- MEFV (MEFV innate immunity regulator, pyrin)
- ABCB1 (ATP binding cassette subfamily B member 1)
- FOXC1 (forkhead box C1)
- TBC1D9 (TBC1 domain family member 9)
- PAK3 (p21 (RAC1) activated kinase 3)
- WLS (Wnt ligand secretion mediator)
- ABCC6 (ATP binding cassette subfamily C member 6)
- ABCC1 (ATP binding cassette subfamily C member 1 (ABCC1 blood group))
- ABO (ABO, alpha 1-3-N-acetylgalactosaminyltransferase and alpha 1-3-galactosyltransferase)
- NOD2 (nucleotide binding oligomerization domain containing 2)
- CRP (C-reactive protein)
